Organism: Homo sapiens
Source: Enrichr library Rummagene signatures
Set type: gene sets mined from supplementary tables of open-access papers
Resource: https://rummagene.com/

Labelled down (1275):
SVIL, VAV3, SCIMP, PTMA, SH3D19, SDC4, LIMCH1, NT5E, KATNAL1, ST6GALNAC5, ATP5F1EP2, ASAH1, CD79A, RNF187, CTTNBP2NL, LAMTOR4, CD63, SESN3, CUEDC1, RBFOX1, EVA1C, PDGFA, ADGRG1, AASS, ATF7IP,
RPL30, DGKG, CD79B, FARP1, IL13RA1, KLF7, APBB1IP, ARAP2, PRKG1, CD22, NUPR1, BAIAP2L1, IL7, CD84, HCK, NRP1, TNFRSF10A, PTPDC1, OST4, KCNQ3, MAML3, SNED1, ATP5MK, DCK, COL5A2,
RHOJ, EMC6, TNS1, MT-ATP8, LHFPL2, RPL11, MIDN, SERPINB1, RPL29, RPS7, LCP1, LTBP1, L3MBTL3, ALOX5AP, AKAP7, ATP13A2, KCNG2, MTFP1, SLC61A1, RPSA, GNAI2, TBL1Y, CSF3R, PMP22, PDE3B,
FIG4, KIF26B, ITGA9, PTPRM, EGFL7, MORC3, PRELID1, TRPS1, SPIRE1, UQCRB, LIPA, ZFHX3, AKAP12, ENG, LRRC32, CSMD1, TUSC3, MOB1B, HYDIN, THBS1, DOCK4, APOE, EBF1, TMA7, FOS,
SIGLEC16, RBMS2, ABCG1, COX4I1, S1PR1, RNASEH2C, MTM1, CLDN5, HLA-DRB3, TGFBR3, GNG2, DHRS7, PYCARD, MAMDC2, SNRPG, HLA-DRB1, CLNK, MAPKAPK3, TMEM100, RPL26L1, LAMB1, HLA-DMB, SUMO3, DLC1, MICALL2,
NCK2, HLA-DQB2, RPS6KA3, ARRB1, TNFRSF1A, FAM20C, CD109, LGALS3, NEK6, SMDT1, UGCG, LRRK2, AGTRAP, RPL19, KCNE1, RPS10, SORL1, ALOX5, CD72, CYRIA, JAML, TOMM7, PFKFB3, CST7, PCDH17,
NRCAM, IRAK3, NLGN4X, ANO5, CREB5, GRN, COL1A1, CXCR5, CIITA, IFI27L2, IFI27, TMED8, IL3RA, RPL6, ARHGEF15, NAXE, KMO, UGT8, INPP5D, BLK, PARP14, SLC2A14, HIVEP3, SFTPB, TTC39C,
CACNA2D1, RPL8, ST6GALNAC3, NSUN7, VPS16, CALD1, SOD2, P2RY14, IGFBP7, NDUFS5, MBP, OOEP, TMEM109, PTPRK, CR1L, CTSB, ST14, CAMK1D, RASSF3, RUBCNL, VAMP5, ZNF318, IGFBP4, CD96, MICU3,
GNA15, MGAT4A, FNIP2, COL6A2, EGFR, COL4A1, PRICKLE2, MECOM, FGD3, THBS2, HMCN1, PLIN2, CYP7B1, LRMDA, RPLP0P6, KCNH8, PLEKHA7, VCL, NCF2, S100A6, TNFRSF10D, MGAT1, TNFRSF10B, PTMS, TGIF1,
CTBP2, ZMAT1, CTSH, JAZF1, SLC38A11, SLC4A7, TIMP3, FNBP1, WDFY3, TFEB, PRDX5, JADE2, LAT2, PLEKHG1, KDM5B, EEF1A1, PDZRN3, NDUFB7, VWF, BCL2A1, PDE7A, SPATA6, SAT1, MOB3B, PIK3R6,
CD80, MS4A6A, SPP1, GLUL, ADD2, ATP10A, FCRL1, TTN, AXL, DNTTIP2, CEMIP2, SAMD4A, LITAF, CD37, ACTG1, MAF, RPS8, ADAM9, SLC2A3, HLA-DRB5, TENM4, MITF, MAP2, ACSL1, RPLP1,
TBC1D8, RETREG1, NCKAP1, PLEKHA5, MTPN, PTRHD1, PCDH15, PLCB2, GNAQ, APLP2, SELL, GSN, RPL13A, PARVA, GSAP, TLE5, TBX5, RIMKLB, ITGA1, RGS7, PTK2, ADAM12, RPS11, PBX1, SPARC,
CMIP, CD81, SHISAL2A, FCGRT, CCR6, PDLIM7, SOX4, CTDSP1, RIN3, SH3PXD2B, PET100, SDK2, TPRG1, TPM2, RGL1, RPS19, UBAC2, AFF3, WDFY4, SP110, ZNF462, SLC25A13, SFTPA2, RPS2, THSD7A,
SESTD1, KIAA1217, RBMS3, TXNIP, PELI2, CR1, MEIS2, MIPOL1, CDC14A, SLC30A1, ZNF99, RPL39, CYP1B1, RPL27A, GABARAP, FTL, FN1, CELF2, CD27, ROR1, MFSD1, ABLIM3, NPC2, CORO2A, RPL26,
MAGI2, CDH13, CALM3, S100A4, MT-CYB, FAM174C, PTPRB, RPS13, TEAD1, UVRAG, ZNF107, ELOB, SMAD3, IFITM3, LLPH, INO80D, TUBA1B, PLXNA2, PPIB, CACNB2, TRIM38, CTSD, EPHA4, LMCD1, TJP1,
MYOF, SHANK2, MRPL57, SLIT3, FGFR1, JUND, ZNF704, ZFP36L1, PER1, BCAP31, TGFBR2, MAP1B, NAMPT, ZNF208, MS4A6E, FMO2, FRMD4B, ZNF217, DST, NR1H2, EIF1, GRAP, BCL11A, PTPRC, RAB8B,
MYO1E, UBL5, RNF130, NEGR1, RPL5, NDUFB10, SERINC5, BMP1, RPL34, LIMA1, CD86, CHCHD10, PFN1, PACRGL, LAMA2, TSPAN4, PID1, UBA52, RPL36A, TMEM160, PSMB4, TCEA3, B2M, IL18R1, HMOX1,
STOX2, MS4A4E, HLA-DRA, JAG1, SELENOP, SF3B6, SDCBP, TBC1D19, SH3BP2, ZNF521, DHFR, GRINA, RNF144B, ITGB7, PRKCE, CD74, COX7C, MYDGF, PDE7B, ATP6V0B, HECW2, RPS25, ABTB3, SMARCA1, SVEP1,
PLXNB2, UST, CD55, RPS26P11, COX7B, SDK1, PARP8, GPSM3, ARHGAP17, AFAP1L1, MT2A, ABLIM1, TSPO, MT-CO1, KALRN, ATP2B1, RP2, DTX3L, GALNT17, ZNF729, CACNA1C, SNX2, ADGRF5, ARHGAP31, RPL10A,
EIF1B, FYB1, HBB, INPP5F, RAB31, MYL6, MAP4K4, DYNC2H1, SPON1, COL1A2, AKT3, EPAS1, OPHN1, RPL36, UQCRQ, LDLRAD3, PIKFYVE, GRAP2, PIK3IP1, SGIP1, TMTC1, STXBP1, TRMT112, CNN3, CHPT1,
RPL17, RACK1, ZCCHC2, FCRL5, SASH1, NDUFB11, ABR, MVB12B, GLIS3, SPARCL1, ARHGAP24, MOXD1, GBP2, MAML2, ACTN1, ZNF670, PSMB6, TMOD2, RPS21, RPS16, S100A10, ITM2C, NCALD, PPDPF, EVL,
SLC44A2, DOCK11, CRIM1, NAA38, MT-ND6, CCR7, HBA1, LPIN2, ZNF831, RBFOX2, SP100, RUSC2, COL4A2, NEIL2, RNF217, IFT57, DLG2, CLEC2D, ZBTB46, PAX5, ERRFI1, DOP1B, RPL3, SERPINB6, NOP10,
RPS23, RPL22, SHROOM3, DLGAP4, PPP1R14B, ARPC1B, PRAG1, CNTN4, DAB2IP, RFK, RPS15, HSPA12A, CD9, GAPT, MT-CO2, PDE4D, LRIG3, SFTPA1, RAI14, MMP2, TMBIM6, FBXL7, RPS24, PLEK, IL1R1,
BCL9L, LDB2, CYB5A, ZNF516, RNF181, RARA, CSTB, STAT6, VCAN, SRGN, KLF6, TNFRSF1B, EEF1A1P5, LAPTM5, CD83, IFIT2, CRYBG1, PRKCH, PTPN6, SNX9, SWAP70, RPL7, MRC1, GPX4, ACTB,
CALCRL, PPIA, PPFIBP1, ADGRV1, MS4A14, HLA-DQA1, TBC1D2, LYN, TPT1, LGALS9C, PTBP3, RAPH1, EPB41L3, NDUFA2, PLXDC2, FAU, MIB1, GAS7, ZFP36L2, GBP1, WWC1, NACA, LPAR2, SIPA1L2, TPT1P8,
BTF3, H1-0, TAX1BP3, LRRFIP1, TIMP1, SYPL1, SLC26A3, CHD3, ARID5B, BBC3, FLNA, SMIM14, DEK, OSBPL1A, ID2, FCRL2, CD53, PRKACB, NIPAL2, FCMR, PDLIM1, ELK4, RPL7A, NFIC, SULF2,
NLGN4Y, KHDRBS2, ANXA2, ZBTB10, ATRNL1, RAB39A, RIPOR2, GPR183, PIK3AP1, CDC42SE1, PLCL1, GPC5, ESRRG, UQCR11, LGALS9, SYDE2, CNKSR3, ARHGDIA, FMNL3, HLA-DQB1, MBOAT2, TSPAN33, INPP4B, TANC1, RPS27A,
TMC8, STIM1, ELOVL5, FOSL2, RPL14, GALNTL6, SFTPC, TIMM13, ARHGEF28, ASPHD1, ZNF846, NECTIN2, RPS6, ETS2, KIAA0825, MS4A1, RUNX1T1, RPS6KA2, FGFR2, PREX2, MT-ND5, MAPK1, H3-3A, IRF8, ABCC4,
IGFBP5, BICC1, MCTP1, SNX8, GSTP1, SLC52A2, DDX60, MYO10, CEMIP, VIM, RPS27, NIBAN3, DDAH2, RPS18, RBPMS, PBX3, SLC39A10, FAT4, TACC2, NEBL, LYSMD2, MT-ND2, MAPRE2, RPL23, RPL18A,
PSEN1, RABAC1, RASSF2, TMEM131L, TPI1, PCDH9, PARD3, HIF3A, TAF7, TMEM170B, COTL1, LGALS9B, TFPI, OSMR, MIF, PALLD, TCTN1, LCK, CCDC85B, GRAMD1B, ADD3, MYO1B, CD40, GNA14, TC2N,
RPL27, MYL12A, SLC52A1, FOXP1, RPS3A, PRKN, AUTS2, PXK, GAPDH, DYNLL1, PEBP1, CYFIP2, SLC9A7, ARHGAP6, SH2B3, TGM2, PLEKHA1, CCDC6, GULP1, IFITM2, PRKAG2, CCDC85A, COL6A3, DPM3, RPL24,
SERPINH1, DOCK6, PDZD2, GRB10, HBA2, JADE3, NFIA, LY86, CASZ1, MYLIP, ATP6AP1, LGALS1, CHPF, GDF7, AURKAIP1, RPL28, BMERB1, DPYSL3, TRPC1, AMFR, STX7, FRY, PDK4, PBXIP1, TBL1X,
CEP126, CFH, ANAPC11, DOCK1, DMXL2, WDFY2, AGPAT4, SPOCK2, CDC42BPA, DCLK2, ELAPOR2, SIGLEC10, TRPM3, RIPOR1, CCND3, CORO1A, PATJ, MXI1, ATP5MJ, GRAPL, MPDZ, ADGRG6, STAT5B, CTSS, PEAK1,
FTH1, ALYREF, FGD4, SCOC, NRP2, RPS28, EMILIN2, DPEP2, CD19, DUSP1, IGF2BP2, DBI, PPP1CA, THSD4, MAP3K5, RIN2, ETS1, SLC25A26, SEMA6A, RPL38, YBX3, RPL21, REX1BD, CACNA2D3, KANK2,
DOCK5, ARF6, ARRDC2, NUCB1, S100A16, DAPK2, REL, KLHL29, ELF3, SPCS1, SLCO2A1, HVCN1, MT-ATP6, ATP5F1E, PIGQ, FAM117B, TAMALIN, BANK1, TP53I11, SSU72, PHACTR2, UBTD1, MPEG1, SLC8A1, ADARB1,
POF1B, CD93, PRSS23, MARK1, ISG15, AHNAK, EZR, TMSB4X, LYST, BTG1, RPS14, ADAM28, CPQ, CDK19, NIBAN2, CGNL1, ABI3, RIPK2, RPS19BP1, NOL4L, MYO1F, ULK2, SLC25A24, ATP5PB, MT-ND1,
TXNRD1, NHS, SLC4A4, NFIB, POR, ARHGEF1, LSM7, MGAT5, RAMP3, BAIAP2, RPL18, SSR4, NCKAP5, LAMA4, FCRLA, ANXA3, IFI27L1, RABEP1, MRPL18, RPL13, CD99, ADGRG3, C3, MGST1, DENND5A,
MT1X, ITM2B, IGF1R, CEBPD, FGF14, DHRS3, ASAP2, DACH1, MT-CO3, CFL1, RPGR, ZSCAN18, WASHC4, MTSS1, DMD, TNFRSF10C, GLIPR1, SERPINE1, ATP5MC2, TBC1D4, DIAPH2, TESPA1, POLR2L, MEIS1, STOM,
ARL6IP5, MAGI1, RPS15A, SH3BGRL3, EEF2, L3MBTL4, LTB, TTC9, ABCA1, RAB11FIP1, LY6E, RGL2, NETO1, CD82, CARD11, ADAMTS9, ITPR1, GNB2, SIPA1L1, OSBPL6, ANXA2P2, HRAS, BCL6, HBD, TRAF5,
PLCB1, PYHIN1, MT-ND3, OAZ1, GADD45GIP1, PARD3B, TMEM163, CCND1, SYCP2, CLIC1, SEMA3A, KIAA1671, FGR, ATP5ME, CD44, LPP, CYBA, MRPL51, ANK3, TMSB10, HINT2, PRKCB, EDNRB, TRPM2, PLEKHA4,
PSAP, QSOX1, TNFAIP8, PLEKHO1, NFATC1, ITGAM, GABBR1, RPS26, ADGRL4, UQCR10, PDGFRA, CD47, TPM1, CLEC7A, ZEB2, TAGLN2, LASP1, JUP, PRUNE2, KCNJ3, H3-5, RALGAPA2, NAALADL2, RNF145, BNC2,
MNDA, RBMS1, CCDC141, BMP2K, EMP1, ITPKB, RPS5, KYNU, GPR39, ZNF593, CD163, MTURN, PACS1, RCSD1, MT-ND4L, RPL32, CLIC6, JAM3, CNR2, RILPL1, PARVG, SORBS1, LAMP1, ZBTB16, TIMP2,
SEMA7A, MICAL2, ARHGAP29, FBLN1, SYTL2, CCDC92, EPS8, HSPA4L, SFT2D2, CD200, SYNGR2, ZNFX1, MYLK, S100A11, RGS12, RPL23A, NSMF, AMOTL1, RPL37, PAPSS2, CST3, PSMA1, UACA, SRGAP1, CTSV,
DGKZ, CBLB, CPNE2, MSRB3, HLA-DQA2, DSTN, GBP3, CD52, EEPD1, CTNND1, ZNHIT1, TACC1, RPL15, HLA-DRB4, CD36, BRI3, HEG1, BACH2, LSM10, CDH11, CTSL, TCL1A, NR3C2, PRDX1, CTSZ,
PTPN12, CLTB, ZDHHC14, LINGO1, RPS20, MS4A4A, COX6B1, AFAP1, SNRPGP15, MCOLN2, GNA12, LAMTOR1, MZT2A, P4HA1, CCDC178, APP, MARCHF1, PCSK6, SRP14, TUBA1A, ITGA2, RASGRP2, RPLP0, EMP3, RRAS2,
SLC27A1, KCNJ15, RPS3, IER5, GPM6A, FMNL2, NFIX, ANTXR1, CHL1, RASAL2, GPRASP1, CXCR4, FCHO2, RPL36AL, FRMD4A, SERF2, VAMP8, ZDHHC2, CD247, TCP11L2, PSD3, ATP6V1F, RPS12, GTF2IRD1, MZT2B,
GRK3, JOSD2, MACROD2, KRTCAP2, PIP4K2A, MT-ND4, BCL11B, DBNL, SLC25A5, PIK3CD, RPL35A, CCBE1, FNBP1L, PFDN5, CALR, P2RY10, IL4R, TENT5A, RPLP2, LRP1, EFEMP1, TRMT9B, RAB11FIP4, BEND4, PKIG,
ID3, SSH2, ALDH2, CAVIN1, RYR2, GEM, ATP5MF, ZNF91, SGPP1, ZFPM2, IL1RAP, PTPRO, LBH, ADGRL2, GPX3, FSTL1, RAN, YAP1, ARID5A, RAB5B, MAF1, NDUFB3, TCF7L2, PEBP4, FAM20B,
PTPN14, PHACTR1, INPP5A, CALM1, NENF, DYRK2, PLEKHF2, PLS3, MYL12B, KCNIP4, CKAP4, SLC25A37, RPS4X, FMN1, FKBP8, ITGAX, ATP8B1, ABCB4, RASGEF1B, PLEKHH2, RPS9, FCRL3, RTN4, A2M, SEMA3C,
SIGLEC11, PHPT1, TMA7B, SELENOW, TANC2, DHFR2, RPL4, LPGAT1, GPC6, TTC39B, BIN1, MYH9, CSF1R, PIK3CA, SLC12A7, RPSA2, PTPRT, SCML4, TFEC, COL3A1, CRIP2, ANK2, PHLDB2, SPTLC2, MAPK10,
KIF13A, STXBP6, ANXA1, SLC11A1, FHL1, B4GALT5, ENAH, TPP1, PLAC8, SLC27A6, SGCE, SNX10, LMO3, AEBP1, SSNA1, BACE2, ATP8B4, THRB, FYN, MCRIP1, OFD1, LAMB2, PTGER4, OSGIN2, PLXNA4

Set: PMC7924267-media-20.xlsx-down 1-Feature
Study: PMC7924267
